Organism: Rattus norvegicus
Source: Gene Ontology annotations
Aspect: biological process
Evidence codes: IEA electronic annotation; ISO sequence orthology; ISS sequence or structural similarity

Genes annotated directly (11):
- Extl3 (exostosin-like glycosyltransferase 3): involved in, IEA; ISO
- Hoxa7 (homeobox A7): acts upstream of or within, ISO
- Krt15 (keratin 15): involved in, ISS; ISO
- Msx2 (msh homeobox 2): acts upstream of or within, ISO
- Ovol2 (ovo-like zinc finger 2): involved in, ISO
- Reg3a (regenerating islet-derived 3 alpha): involved in, ISS; ISO
- Reg3b (regenerating family member 3 beta): involved in, ISO
- Reg3g (regenerating family member 3 gamma): involved in, ISS; IEA; ISO
- Shoc2 (SHOC2 leucine-rich repeat scaffold protein): involved in, ISS; IEA; ISO
- Srsf6 (serine and arginine rich splicing factor 6): involved in, ISS; IEA; ISO
- Tp63 (tumor protein p63): acts upstream of or within, ISO

GO term: negative regulation of keratinocyte differentiation
Any process that stops, prevents, or reduces the frequency, rate or extent of keratinocyte differentiation.
Identifier: GO:0045617
Synonyms: down regulation of keratinocyte differentiation; down-regulation of keratinocyte differentiation; downregulation of keratinocyte differentiation
Parent terms: is a negative regulation of epidermal cell differentiation; is a regulation of keratinocyte differentiation; is a negative regulation of multicellular organismal process
Regulates: negatively regulates keratinocyte differentiation
